Relations of Homo sapiens PPP3CA in curated interaction databases, through Pathway Commons

PPP3CA interacts with AATK (IntAct/BioGRID) [PMID 28065597]; ABI2 (IntAct/BioGRID) [PMID 32296183]; ABL1 (IntAct) [PMID 17474147]; ADRB2 (BioGRID) [PMID 9880537]; AKAP5 (IntAct/DIP/BioGRID/HPRD) [PMID 9765270, 22343722, 32296183]; AKT1 (BioGRID) [PMID 20605778]; AMPH (IntAct/BioGRID) [PMID 32296183]; ANKRD55 (BioGRID) [PMID 31620119]; ARFIP1 (BioGRID) [PMID 26344197]; ARHGEF1 (BioGRID) [PMID 35831314]; ARL14 (BioGRID) [PMID 35844135]; ARMT1 (IntAct/BioGRID) [PMID 26344197, 27880917, 32296183]; ATP2B4 (HPRD) [PMID 15955804]; BCL2 (BioGRID/HPRD) [PMID 9109491, 19706527]; BTG3 (IntAct) [PMID 35914814]; C16orf74 (IntAct/BioGRID/HPRD) [PMID 16189514, 21516116, 25416956, 32296183]; CABIN1 (BioGRID) [PMID 9655484]; CACNG2 (HPRD) [PMID 11714752]; CALM1 (BioGRID) [PMID 33961781, 35271311]; CALM2 (BioGRID) [PMID 33961781, 35271311]; CALM3 (BioGRID) [PMID 33961781, 35271311]; CASP3 (HPRD) [PMID 11478781]; CCNF (BioGRID) [PMID 36114006]; CCT7 (BioGRID) [PMID 35831314]; CDK1 (IntAct/BioGRID) [PMID 32707033].
PPP3CA interacts with CEP76 (BioGRID) [PMID 23443559]; CFTR (IntAct) [PMID 26618866, 31324722, 36012204]; CHMP4B (BioGRID) [PMID 31586073]; CLUH (BioGRID) [PMID 35831314]; CORO1B (BioGRID) [PMID 35831314]; CRTC2 (BIND/BioGRID/HPRD) [PMID 15454081, 27990298]; DEFA1 (IntAct/BioGRID) [PMID 28514442, 33961781]; DEFA1B (IntAct/BioGRID) [PMID 28514442, 33961781]; DISC1 (IntAct) [PMID 31413325]; DLST (BioGRID) [PMID 35831314]; ECT2 (BioGRID) [PMID 31586073]; ELK1 (IntAct/BioGRID) [PMID 31980649]; ERBB3 (IntAct) [PMID 28065597]; EZH2 (BioGRID) [PMID 36517590]; FAM163B (BioGRID) [PMID 33961781]; FAM167A (IntAct/BioGRID) [PMID 32296183]; FGFR4 (IntAct/BioGRID) [PMID 28065597]; FKBP1A (BIND/HPRD) [PMID 7543369, 8521476]; FKBP8 (HPRD) [PMID 12510191]; GABRA1 (HPRD) [PMID 12574411]; GABRB2 (HPRD) [PMID 12574411]; GABRG2 (HPRD) [PMID 12574411]; GRB10 (IntAct/BioGRID) [PMID 31980649]; GRB2 (IntAct/BioGRID) [PMID 12577067, 17474147, 21900206]; GSK3A (BioGRID) [PMID 33961781, 36779422].
PPP3CA interacts with GSK3B (IntAct/BioGRID) [PMID 29568061, 33961781, 36779422]; GTF2E1 (IntAct) [PMID 19422382]; H1-4 (BioGRID) [PMID 35831314]; HNRNPH1 (BioGRID) [PMID 22863883]; HNRNPL (BioGRID) [PMID 28611215]; HSPA4L (BioGRID) [PMID 35831314]; IRF2 (IntAct/BioGRID) [PMID 21903422]; ITPKB (IntAct/BioGRID) [PMID 32296183]; ITPR1 (HPRD) [PMID 8521476]; JUN (IntAct/BioGRID) [PMID 17215518, 25609649]; KCNIP3 (BioGRID) [PMID 17102134]; KLHL3 (BioGRID) [PMID 30718414]; KLRG2 (IntAct/BioGRID) [PMID 28514442, 33961781]; LASP1 (IntAct) [PMID 22665060]; LBH (IntAct/BioGRID) [PMID 27880917]; LIG1 (BioGRID) [PMID 35831314]; LMNB1 (BioGRID) [PMID 35831314]; MAGEA3 (BioGRID) [PMID 31267705]; MAP2K7 (BioGRID) [PMID 33961781]; MAPK7 (BioGRID) [PMID 23428871]; MAPT (IntAct) [PMID 35063084]; MARCHF7 (BioGRID) [PMID 24905733]; MAT2B (BioGRID) [PMID 22863883]; MAX (BIND) [PMID 12808131]; MCM3 (BioGRID) [PMID 35831314].
PPP3CA interacts with MCM5 (BioGRID) [PMID 35831314]; MRI1 (BioGRID) [PMID 22939629]; MYC (BIND) [PMID 12808131]; MYOZ1 (BioGRID) [PMID 11114196]; MYOZ2 (BioGRID/HPRD) [PMID 11114196, 11842093]; MYOZ3 (HPRD) [PMID 11842093]; NASP (BioGRID) [PMID 22863883]; NCAPG (IntAct/BioGRID) [PMID 27880917]; NFATC1 (IntAct/DIP/BioGRID) [PMID 23468591, 24954618, 28514442, 33961781]; NFATC2 (IntAct/DIP) [PMID 24954618]; NFATC4 (IntAct/BioGRID) [PMID 26186194, 28514442, 33961781]; NR3C1 (IntAct) [PMID 20195357]; NRDC (BioGRID) [PMID 22863883]; NUDCD1 (IntAct) [PMID 29021621]; OGA (BioGRID) [PMID 35831314]; OGDH (BioGRID) [PMID 35831314]; OGT (BioGRID) [PMID 32994395]; OSBP (BioGRID) [PMID 35831314]; P3H1 (BioGRID) [PMID 22863883]; PABIR1 (IntAct/BioGRID) [PMID 26186194, 28514442, 33961781]; PARD3B (BioGRID) [PMID 33961781]; PARN (BioGRID) [PMID 35831314]; PARP1 (BioGRID) [PMID 35013556]; PAWR (BioGRID) [PMID 35831314]; PDE4D (BioGRID) [PMID 20647544].
PPP3CA interacts with PDHB (IntAct/BioGRID) [PMID 26186194, 28514442, 33961781, 35831314]; PDIA6 (BioGRID) [PMID 22863883]; PFDN5 (BioGRID) [PMID 22863883]; PHLPP2 (BioGRID) [PMID 20605778]; PLAC8 (BioGRID) [PMID 32296183]; PLEKHA4 (BioGRID) [PMID 31091453]; PMEPA1 (BioGRID) [PMID 33961781]; PPIA (BIND/DIP/BioGRID) [PMID 12218175, 12357034, 18838687]; PPP2R2A (BioGRID) [PMID 22863883]; PPP3CB (BioGRID/HPRD) [PMID 12809556, 33961781, 35831314]; PPP3R1 (BIND/IntAct/DIP/BioGRID) [PMID 8524402, 12218175, 12357034, 19896943, 21516116, 22343722 and 13 more]; PPP3R2 (BioGRID) [PMID 32296183, 33961781]; PRKAR2A (IntAct/DIP) [PMID 22343722]; PRKCZ (HPRD) [PMID 12021260]; PRKN (BioGRID) [PMID 35256949, 35509820]; PRNP (IntAct/BioGRID) [PMID 29791485]; PSMA6 (BioGRID) [PMID 21420386]; PSMD9 (BioGRID) [PMID 26344197]; PTEN (BioGRID) [PMID 20605778]; PTK7 (IntAct/BioGRID) [PMID 28065597]; RAD23A (BioGRID) [PMID 19292762]; RASSF2 (IntAct/BioGRID) [PMID 26186194, 28514442]; RBM8A (BioGRID) [PMID 35831314]; RBMX (BioGRID) [PMID 35831314]; RCAN1 (IntAct/BioGRID/HPRD) [PMID 10861295, 12809556, 23118980, 26186194, 27880917, 28514442 and 1 more].
PPP3CA interacts with RCAN2 (IntAct/BioGRID/HPRD) [PMID 10861295, 12102656, 26186194, 28514442, 33961781]; RCAN3 (IntAct/BioGRID) [PMID 26186194, 28514442, 33961781]; RECQL4 (BioGRID) [PMID 29229926]; RHOC (BioGRID) [PMID 22939629]; RIGI (BioGRID) [PMID 32513696]; RNF213 (BioGRID) [PMID 35831314]; RXRB (IntAct) [PMID 20195357]; RYK (IntAct/BioGRID) [PMID 28065597]; SETSIP (BioGRID) [PMID 22863883]; SH3KBP1 (IntAct/BioGRID) [PMID 31980649]; SHANK2 (IntAct/BioGRID) [PMID 32296183]; SIK3 (IntAct/BioGRID) [PMID 26186194, 28514442, 33961781]; SLC6A4 (BioGRID) [PMID 24107951]; SMPD3 (IntAct/BioGRID) [PMID 28514442, 33961781]; SNCA (BioGRID) [PMID 29409956]; SNX1 (BioGRID) [PMID 35831314]; SOD1 (IntAct/HPRD) [PMID 11513882, 32814053]; SPATA33 (BioGRID) [PMID 33961781]; STUB1 (BioGRID) [PMID 29326975]; SWSAP1 (IntAct) [PMID 31665741]; SYNJ1 (HPRD) [PMID 14704270]; TAF1 (BIND) [PMID 12808131]; TARDBP (BioGRID) [PMID 29715546]; TMEM200A (IntAct/BioGRID) [PMID 28514442, 33961781]; TNPO1 (BioGRID) [PMID 22863883].
PPP3CA interacts with TNPO3 (BioGRID) [PMID 22863883]; TNS4 (IntAct/BioGRID) [PMID 32296183, 33961781]; TOLLIP (BioGRID) [PMID 33545068]; TP53 (BioGRID) [PMID 23443559]; TRAF3 (BioGRID) [PMID 22715070]; TRIM67 (BioGRID) [PMID 36215168]; TRIM72 (IntAct/BioGRID) [PMID 32296183, 35324524]; TSN (BioGRID) [PMID 22863883]; TUBA1B (IntAct/BioGRID) [PMID 27880917]; UBE4B (BioGRID) [PMID 29326975]; UNC119 (IntAct/BioGRID) [PMID 32296183]; USP14 (IntAct) [PMID 19896943]; UTRN (IntAct/DIP) [PMID 18838687]; VBP1 (BioGRID) [PMID 22863883]; VCP (BioGRID) [PMID 23443559]; VIRMA (BioGRID) [PMID 29507755]; XPO5 (BioGRID) [PMID 22863883]; ZNF593 (BioGRID) [PMID 33961781].
PPP3CA is affected by calcium(2+) (IntAct) [PMID 8524402, 8631904, 9660947, 11015619, 11123943, 14681455 and 9 more]; iron(3+) (IntAct) [PMID 8524402, 8631904, 9660947, 11015619, 11123943, 14681455 and 9 more]; zinc(2+) (IntAct) [PMID 8524402, 8631904, 9660947, 11015619, 11123943, 14681455 and 9 more].
PPP3CA is in a complex with AKAP5 (IntAct/CORUM) [PMID 11015619, 12507994, 14681455]; CALM2 (IntAct) [PMID 8524402, 8631904, 9660947, 11015619, 11123943, 14681455 and 9 more]; FKBP1A (CORUM) [PMID 8524402]; NCOA1 (CORUM) [PMID 17105732]; NR3C2 (CORUM) [PMID 17105732]; PPP3CB (CORUM) [PMID 12809556]; PPP3R1 (IntAct/CORUM) [PMID 8524402, 8631904, 9660947, 9794241, 11015619, 11123943 and 10 more]; PPP3R2 (IntAct) [PMID 8631904, 9660947, 11015619, 11123943, 14681455, 15757646 and 8 more]; PRKAR2A (CORUM) [PMID 12507994]; RCAN1 (CORUM) [PMID 12809556].